pyrimidine nucleotide transmembrane transporter activity
Aspergillus nidulans FGSC A4, Gene Ontology annotations

Enables the transfer of a pyrimidine nucleotide, any compound consisting of a pyrimidine nucleoside esterified with (ortho)phosphate, from one side of a membrane to the other.

Identifier: GO:0015218
Parent terms: is a nucleotide transmembrane transporter activity
Aspect: molecular function
Evidence codes: IBA biological aspect of ancestor; IEA electronic annotation

Genes annotated directly (2):
- ANIA_00346 (putative mitochondrial carrier protein (Rim2)): enables, IBA; IEA
- ANIA_04387 (putative mitochondrial carrier protein): enables, IBA; IEA
